Organism: Homo sapiens
Source: Harmonizome dataset TargetScan Predicted Conserved microRNA Targets
Set type: microRNA
Association: target gene-microRNA associations predicted using conserved miRNA seed sequences
Measurement: association by computational motif search

Genes (391):
DMD, GLIS1, RUFY2, LMOD3, MKRN1, TRPC6, SMAD7, ITGA4, C4orf33, ATAD2B, SPATA9, ZFP28, PPP3R1, VEGFA, RAB3D, TRIM71, PDZD7, CCDC178, PRKCQ, SHOX2, CD47, MTM1, TGFB2, CREBL2, UNC13B,
TBK1, ITGA1, TMEM170B, KIAA0586, CIT, TP63, MED14, TENM3, CR1, HIPK3, CDK14, FAM117B, TNFSF13B, DPYD, MLX, FAM168B, LPP, SRP9, ABHD13, LRFN3, HACD1, HIPK2, CLCC1, KRIT1, SMAP2,
PLP1, LIN7C, CD55, RHOBTB3, CYB5B, DNAJC14, F5, FGF12, ZBTB11, TNFRSF19, ANTXR2, PGAP2, UQCRQ, SHMT1, ORC4, SCRN3, PI4KB, HASPIN, ING1, STK16, NLK, PLD1, USP34, USP27X, NIPBL,
CCNT2, KDM4A, TRIM67, RAB7A, MACIR, LRP4, MAP3K2, LDB2, KDM5C, NAB1, LRCH2, MTCL3, HMGXB3, MTDH, TAT, PNO1, ADGRL1, TMEM70, PHLDB2, KCNH8, STXBP6, WAC, L2HGDH, DDX50, OST4,
FNTA, MPZL2, TMEM178B, ING5, COG5, SLAIN2, ZNF449, QRFPR, RBMS3, AAR2, ZNF215, ANKRD34C, MEF2A, CYRIA, ITSN1, SOCS2, SYNM, PIP5K1A, CDC37L1, STAC, BCO2, HMGA2, SP8, SYNPO2L, PDP1,
SDF4, CLEC5A, NIP7, FBXL7, TMEM213, CSK, CRTC3, BAG4, PTPN21, USP30, PPM1A, ARHGEF9, MEIS2, GLYR1, CCDC117, SAP18, SLC2A12, HNRNPU, FOXO1, ASH1L, CEP19, SOX21, MAPRE2, MAP3K13, HDGFL3,
ANK3, PDS5A, PAX6, KIAA1549L, GCLM, LECT2, RGS9BP, DIMT1, NIPA2, MED19, MARK2, SLC60A1, RAP1B, ZFAND5, COL5A2, C14orf39, BPTF, EIF4E3, CTNNB1, MRAP2, RUNX1T1, VAMP4, TFEC, ATP1B1, TRMT5,
MFAP3L, CTSO, PLCH1, CTBP2, PIK3R3, ESRP2, BICD2, SETBP1, GPM6A, PTGS1, NYAP2, GLCE, SEPHS2, RABIF, EGLN2, SPTBN1, GMCL1, NKTR, FGF7, TMEM200B, COL18A1, VAX2, GABRR1, MPZL1, ZXDB,
GRIA4, PRDM12, ZRANB2, GRIA1, KNG1, CCDC88A, SLA, RIMBP3C, RIMBP3, RIMBP3B, SERAC1, RNF10, ZNF654, COPS2, PDIA6, SELENBP1, CD28, PTPN11, JADE1, SEMA5A, PAIP2B, FBXO9, CHRDL1, SETD6, NAMPT,
ARHGEF38, GRPEL2, TCAF1, PRUNE2, FBXO45, RAPGEF2, TBX4, ESRRB, TRPM7, CPEB2, RTKN2, CAMK2A, BCORL1, CACNG2, PSME3, UTP14C, CUX1, RAB2A, GNA13, CREG2, EHD1, SASH1, NUP50, DNM1L, HRH1,
RABEP1, VAV3, PTEN, PPME1, SNTB1, SYNC, ARCN1, TMEM33, ILRUN, TMEM237, NCOA3, RAB27B, SPMIP4, MLKL, SSR2, CCNL2, ZNF605, CREB1, MALT1, NT5E, UQCR10, PDGFRB, MRPS25, SLITRK4, TMX1,
AKAP6, NCBP3, CLCN3, NFYA, SEPTIN3, GLI3, KY, MTMR9, ZFP91, NFIB, DNAJB3P, DCX, NIBAN1, ZFYVE16, NPNT, ZNF33B, THBD, NT5C2, GGA2, SIK3, RTF1, ENY2, POLR1D, ZNF827, C11orf87,
C1QTNF3, APOOL, BPNT2, CCDC71L, S1PR3, GDAP2, ELAVL2, KPNA6, CYP26B1, GDF6, IGF1R, NCOA1, ITGA10, MEGF11, SSH1, PCBP2, WDR31, CPEB3, PDSS2, ZNF618, FYB1, SBNO1, KCNIP2, BCL11B, ATP6V1C2,
TNS1, ZNF24, VAPA, TRPS1, PRKACB, ZCCHC24, ZBTB43, ZNF106, PVR, TET3, APPBP2, GNAI2, KCNJ10, CTDSPL, SKI, MBNL3, CCDC141, CBX5, SOX12, TRDMT1, SCAI, SLC25A53, ONECUT2, UTP25, SELENOI,
TANC2, SPNS2, TM9SF4, FBXL20, SLC24A2, FECH, IRAG1, NSL1, CPEB4, SYNPO2, QSER1, MRTFB, ZNHIT6, ZNFX1, PCARE, PAQR5, FUT9, RIMBP2, KATNAL1, NR3C1, KIF1C, BMPR2, CDK6, CPPED1, BLTP3A,
TRIQK, FAIM2, MKLN1, RRP15, PGR, EIF5A2, VPS53, NFAT5, SEZ6L, SSR1, SDK2, AFG2A, DBT, IFFO2, MEX3A, ZBTB34

Set: hsa-miR-578
microRNA 578. microRNAs (miRNAs) are short (20-24 nt) non-coding RNAs that are involved in post-transcriptional regulation of gene expression in multicellular organisms by affecting both the stability and translation of mRNAs. miRNAs are transcribed by RNA polymerase II as part of capped and polyadenylated primary transcripts (pri-miRNAs) that can be either protein-coding or non-coding. The primary transcript is cleaved by the Drosha ribonuclease III enzyme to produce an approximately 70-nt stem-loop precursor miRNA (pre-miRNA), which is further cleaved by the cytoplasmic Dicer ribonuclease to generate the mature miRNA and antisense miRNA star (miRNA*) products. The mature miRNA is incorporated into a RNA-induced silencing complex (RISC), which recognizes target mRNAs through imperfect base pairing with the miRNA and most commonly results in translational inhibition or destabilization of the target mRNA. The RefSeq represents the predicted microRNA stem-loop. [provided by RefSeq, Sep 2009] (NCBI Entrez Gene Database, 693163)
Link: http://www.targetscan.org/cgi-bin/targetscan/vert_70/targetscan.cgi?mirg=hsa-miR-578
